SOX15 (SRY-box transcription factor 15)
Homo sapiens, ChEA3 tissue library, fibroblast

Content: genes co-expressed with the factor in samples of this tissue

Co-expressed genes (300):
DUT, POLR2J, TMA7, RP11-324H7.1, LSM3, MRPS21, RPA3, RP11-179A10.2, COX5B, GADD45GIP1, COXFA4, TUSC2, UQCC3, PHB1, PPP2R5D, SERF1A, COX7B, UQCR10, MRPL57, RHEB, H3-3A, SUMO2, UQCRFS1, RP11-734E19.1, DNAJC19,
RBX1, PFDN4, RPEL1, DNAJC15, SNRPF, MEA1, MRPS14, BLOC1S1, POLE4, POLR2L, ARL3, FKBP3, ATP5MC3, POMP, TIMM13, RGS16, SOD1, RP11-130L8.3, SERF2, BUB3, SELENOK, C5orf63, RBM8A, EIF5AL1, RP3-445O10.1,
GCSH, PNRC2P1, NDUFB6, UBE2S, SDHAF2, SNRPB2, DGKG, CISD2, SNRPD3, UQCR11, MAMDC4, MRPL17, OSBPL6, MRPL19, UPF3AP2, XTBD1, MGMT, PSMD8, SEM1, PIN4, AP000568.2, STMP1, TXN, ELOC, NTMT1,
USP8, MCMDC2, TOMM22, SRA1, ADI1, CACYBP, RP1-153P14.3, MKKS, RCN2, RP11-484L7.1, P2RY11, HPCA, BID, KGD4, COX20, CASKIN1, GMFB, PTRH1, SLC60A2P1, CHCHD1, SVIP, TIMM44, CFL1, POLR2K, C1D,
PLAAT3, ACOT13, DDA1, RAB4A, C14orf39, NOL7, LSM6, YIPF4, UBE2N, SAP18, MRPL13, VCF2, FTH1, MYCBP, UBE2L3, SELENOH, NMT1, TMEM223, RAB8A, SMDT1, CETN2, COX17, UQCRQ, DERL2, FAM162A,
RP11-290O12.1, MRPL14, PTPMT1, DMAC1, CISD1, NABP1, TAF12, SNRPD1, NUDC, RSPH9, SNRNP25, REEP5, RP1-66C13.4, NUDCD2, DRG1, ZFAND6P1, MRPL11, HYPK, SLA2, OCIAD2, MDH2, SELENOT, MRPL50, HMGN3, MESP1,
NSFL1C, FDX2, UQCC5, AGBL5, FSCN3, NCALD, GDF3, TXNDC17, SMIM10L1, SERP1, AC027612.6, ERVK3-1, ELOB, LARP7, IER3IP1, GEMIN7, ADIRF, AC007325.2, NTPCR, RITA1, C1QTNF2, RNF24, TOMM5, RPL36AL, NDUFA6,
FDX1, NENF, PSMA2, C22orf39, NDUFS6, LIMD2, CPB1, GTF2H5, MPLKIP, GJB3, RHCE, DNAJC30, GATC, ERG28, ARL5A, LSM4, BRK1, RP11-493E3.1, MRPL3, PTPN6, UBAC1, NDUFA2, NSL1, ENSA, PSMB2,
NUPR1, MIS18A, TIMM9, EMC8, CTSV, FOXD2, CENPP, UMPS, CSTA, GET4, COX7A2, TPM4P1, TRAPPC3, EIF2B2, CMSS1, EMC3, MSRB2, VAPA, COMMD6, CALB1, PSMG4, LAD1, MIF4GD, SNX22, GTF2E2,
UQCC2, AC004057.1, HSBP1, CSTB, KNOP1, DNAJC8, SNRPG, TMEM218, NUDT5, FAHD2A, CDK4, COX16, SYT6, PDCD2, AIMP1, MED29, CNNM2, FABP5, ABI3, PRICKLE4, TXN2, MESD, TFAMP1, RBIS, TIMM8A,
SMIM7, PSMC2, LSR, AKIRIN1, PGP, COA8, SRP14, TJP3, IFT57, POLR2F, PNO1, RP11-345J4.5, RPP25, DNALI1, WDR77, PTTG3P, CFAP57, RPL12P13, LCMT2, ABHD12B, MMP24, PHLDA2, C15orf61, PTPRN2, MRPL2,
NOX1, SLC25A11, C12orf75, LYRM4, GAL, HRH2, VAMP8, TKFC, DHRSX, CRYBG2, GRWD1, DIMT1, CARD11, JSRP1, ACYP2, TRMT112, RNF168, MRPS23, RFC2, C13orf42, CWC15, COA3, TMEM183A, RSL24D1, SERINC4
